Phenotype: increased number of Rqh1 foci during cellular response to ionizing radiation
Species: Schizosaccharomyces pombe
Database: PomBase single-locus phenotype annotations
Description: A cell phenotype observed in the vegetative growth phase of the life cycle in which the number of sites at which the protein Rqh1 accumulates is greater than normal during a cellular response to ionizing radiation.
Identifier: FYPO:0005389
Synonyms: increased number of Rqh1 foci during cellular response to ionizing radiation during vegetative growth; increased number of Rqh1 foci during cellular response to IR
Parent terms: is a abnormal cellular physical quality phenotype during vegetative growth

Genes whose perturbation gives this phenotype (2):
- cdc13 (G2/M B-type cyclin Cdc13): cdc13-245 (amino_acid_mutation, Not assayed or wild type, microscopy) PMID:12023299
- crb2 (DNA repair protein): crb2-T215A (amino_acid_mutation, Not assayed or wild type, microscopy) PMID:12023299
